Organism: Homo sapiens
Source: Harmonizome dataset GO Biological Process Annotations 2015
Set type: biological process

Genes (9):
PCDH12, SENP2, GAB1, BIRC6, CITED1, CDX2, EGLN1, MAP2K1, CDX4

Set: labyrinthine layer development
The process in which the labyrinthine layer of the placenta progresses, from its formation to its mature state. (Gene Ontology, GO_0060711)
Link: http://amigo.geneontology.org/amigo/term/GO:0060711
